# PMC4733145-pgen.1005827.s005.xlsx-DM1 ASEs Common To both-ASEs Common To Both DMPK

Organism: Homo sapiens
Source: Enrichr library Rummagene kinases
Set type: gene sets mined from supplementary tables of open-access papers
Resource: https://rummagene.com/

Genes (46):
ACHE, DUSP12, HCN3, NEO1, EVC, SYNE2, APC, CAMK2G, SCN9A, INSR, MORF4L2, LEF1, TTN, SMAD5, QKI, MUSK, CAST, TACC2, TRPV4, SGCA, MYL6, CLCC1, PDLIM3, CDK5, CLCN2,
ARHGEF11, PHKA2, TPCN2, YBX3, ITPR1, DTNA, MYO5A, CHRNA5, KCNK2, ABCB8, CHRNG, MEF2D, DMD, SYNE1, CACNA1C, TCF7L2, SMTN, SORBS2, PPP1R12B, TRPC1, TRPM4

Study: PMC4733145
